Compound: nandrolone
Species: Homo sapiens
Database: DSigDB
Evidence: text mining of abstracts

Genes named with it (5):
- FGD1 (FYVE, RhoGEF and PH domain containing 1): PMID 22051080, 21745486, 20186395, 20138062, 24611438, 21251916
- IGFBP1 (insulin like growth factor binding protein 1): PMID 21601167, 21601167, 21769864, 20471889, 22906881
- BBS9 (Bardet-Biedl syndrome 9): PMID 23949888, 22265177, 22392373, 22128732, 23016290, 22907911
- AKR1B1 (aldo-keto reductase family 1 member B): PMID 20020359, 23523664, 24362045, 20230007, 21290409, 20211643
- PGR (progesterone receptor): PMID 20329803, 22960752, 19941958, 20001868, 22065861
